Gene set: Fasting Hyperinsulinemia
Species: Homo sapiens
Database: Harmonizome dataset DisGeNET Gene-Phenotype Associations
Description: An increased concentration of insulin in the blood in the fasting state, i.e., not as the response to food intake. (Human Phenotype Ontology, HP_0008283)
Link: https://www.disgenet.org/browser/0/1/0/C1864954
Set type: phenotype
Association: gene-phenotype associations curated from genetic association studies
Measurement: genetic association by data aggregation from genome-wide association and other genetic association studies

Genes (10):
- CDKN1A (cyclin dependent kinase inhibitor 1A)
- CDKN1B (cyclin dependent kinase inhibitor 1B)
- CDKN2B (cyclin dependent kinase inhibitor 2B)
- CDKN2C (cyclin dependent kinase inhibitor 2C)
- GCK (glucokinase)
- GLUD1 (glutamate dehydrogenase 1)
- HADH (hydroxyacyl-CoA dehydrogenase)
- INSR (insulin receptor)
- LMNA (lamin A/C)
- MEN1 (menin 1)
